Organism: Homo sapiens
Source: Enrichr library Rare Diseases GeneRIF Gene Lists
Set type: genes associated with a disease
Resource: https://www.ncbi.nlm.nih.gov/gene/about-generif

Genes (15):
NEK1 TCTN3 CPLANE1 TCTN1 C2CD3 DDX59 SCLT1 CEP120 IFT38 OFD1 CEP83 IFT57 TBC1D32 TIMM8A TMEM231

Gene list: Orofaciodigital syndromes
